microRNA set: negative regulation of cAMP-mediated signaling (GO:0043951)
Species: Mus musculus
Database: miEAA, GO Annotations indirect mature

microRNAs (31):
mmu-miR-1187, mmu-miR-1198-5p, mmu-miR-124-3p, mmu-miR-17-5p, mmu-miR-199a-5p, mmu-miR-19b-3p, mmu-miR-23a-3p, mmu-miR-23b-3p, mmu-miR-297a-5p, mmu-miR-297b-5p, mmu-miR-297c-5p, mmu-miR-301b-3p, mmu-miR-30e-5p, mmu-miR-329-3p, mmu-miR-339-3p, mmu-miR-34b-5p, mmu-miR-362-3p, mmu-miR-425-5p, mmu-miR-466a-5p, mmu-miR-466d-5p, mmu-miR-466e-5p, mmu-miR-466i-3p, mmu-miR-466i-5p, mmu-miR-466k, mmu-miR-466l-5p,
mmu-miR-466p-5p, mmu-miR-511-3p, mmu-miR-541-5p, mmu-miR-669d-5p, mmu-miR-760-5p, mmu-miR-7b-5p
